Compound: Nafcillin sodium monohydrate
Species: Homo sapiens
Database: DSigDB
Evidence: approved drug, PubChem bioassay activity

Targets (2):
- NFE2L2 (NFE2 like bZIP transcription factor 2): Potency 4.7304 uM; Ratio Potency (uM) 7.79053 uM
- DRD3 (dopamine receptor D3)
